Organism: Macaca mulatta
Source: Gene Ontology annotations
Aspect: molecular function
Evidence codes: IEA electronic annotation

Genes annotated directly (3):
- MSH2 (mutS homolog 2): contributes to, IEA
- MSH3 (mutS homolog 3): contributes to, IEA
- PCNA (proliferating cell nuclear antigen): enables, IEA

GO term: dinucleotide insertion or deletion binding
Binding to a double-stranded DNA region containing a dinucleotide insertion or deletion.
Identifier: GO:0032139
Parent terms: is a DNA insertion or deletion binding
Child terms with annotated genes: dinucleotide repeat insertion binding (2)
